# GO0048343 paraxial mesodermal cell fate commitment

Organism: Homo sapiens
Source: miEAA, miRWalk GO mature

microRNAs (13):
- hsa-miR-103a-3p
- hsa-miR-1236-3p
- hsa-miR-128-3p
- hsa-miR-132-3p
- hsa-miR-15a-5p
- hsa-miR-16-5p
- hsa-miR-181a-5p
- hsa-miR-193b-3p
- hsa-miR-204-5p
- hsa-miR-324-5p
- hsa-miR-378a-3p
- hsa-miR-877-5p
- hsa-miR-940
